Organism: Schizosaccharomyces pombe
Source: PomBase single-locus phenotype annotations

Genes whose perturbation gives this phenotype (1):
- tsf1 (translation elongation factor EF-Ts Tsf1): tsf1delta (deletion, cell growth assay) PMID:15695360

Phenotype: abolished mitochondrial genome maintenance
A cellular process phenotype observed in the vegetative growth phase of the life cycle in which mitochondrial genome maintenance does not occur.
Identifier: FYPO:0000491
Synonyms: absent mitochondrial genome maintenance; mitochondrial genome maintenance abolished; mitochondrial genome maintenance abolished during vegetative growth
Parent terms: is a abnormal mitochondrial genome maintenance
